# hypotropia

Organism: Homo sapiens
Source: Harmonizome dataset DISEASES Text-mining Gene-Disease Association Evidence Scores
Set type: disease
Association: gene-disease associations from automated text-mining of biomedical literature
Measurement: association by text-mining

Genes (8):
KIF21A, PHOX2A, CHN1, FRMD7, MC1R, TPH1, APPL1, AGT
